GO term: regulation of post-lysosomal vacuole size
Species: Dictyostelium discoideum
Database: Gene Ontology annotations
Description: Any process that modulates the volume of a post-lysosomal vacuole, a membrane-bounded intracellular vesicle formed late in the endocytic pathway when the pH in the vacuole becomes neutral prior to exocytosis.
Identifier: GO:0044656
Synonyms: regulation of post-lysosome size; regulation of postlysosomal vacuole size; regulation of postlysosome vacuole size
Parent terms: is a regulation of vesicle size
Aspect: biological process
Evidence codes: IMP mutant phenotype

Genes annotated directly (4):
- myoB (class I myosin): acts upstream of or within, IMP PMID:22008230
- cpnA (copine A): involved in, IMP PMID:32351039
- dymA (dynamin like protein): acts upstream of or within, IMP PMID:22008230
- DDB_G0288147 (PKC domain-containing protein, PE/DAG binding): acts upstream of or within, IMP PMID:35362518
